Organism: Homo sapiens
Source: Enrichr library DepMap CRISPR GeneDependency CellLines 2023
Set type: genes whose CRISPR knockout reduces the fitness of a cancer cell line
Resource: https://depmap.org/

Genes (720):
TMEM276, CASTOR1, MARCHF9, FOXC2, H3C4, RAPGEFL1, PCNP, PAXIP1, RPIA, LRRC37A3, ATMIN, MRPL20, RIF1, TAPT1, SEPHS2, DPM1, MT2A, JMJD6, REV3L, KIF14, YME1L1, UQCC2, AK1, PNMA6A, RUFY2,
KLF16, WDR48, MTRFR, SETD5, GMEB2, EIF5B, HES7, H3C11, ASF1B, BCL2L13, THUMPD1, LIG3, EHMT2, MRM2, DLGAP5, SLC31A1, RBSN, STIP1, TPRKB, COASY, DARS2, VPS54, IFNA21, FBXL18, SLC25A25,
H3-3B, MIOS, MRPS7, DOLK, TEN1, POLG, KNTC1, SPNS1, RHBDF1, STK11, EED, MRPL46, ZBTB34, HSBP1, IGLON5, NDUFAF5, NARS2, SMARCD1, PRORP, AASDHPPT, FAM185A, OR2T29, MZF1, FAM50A, RRAGA,
CCDC51, COIL, TFAP4, RBM6, FERMT2, AIP, GOLGA6B, MRPL14, RGP1, TMEM11, STAG1, SCYL1, VPS52, ARF1, CABIN1, CHAMP1, SRSF9, MRPL3, PSMF1, NONO, PPP1CC, SLC4A7, ATP6V0A1, DNLZ, MED24,
RCC1L, PAGR1, KAT2A, CYC1, RAD51B, VCL, ZC3H7A, PLEC, USP32, TLN1, ZNF511, RARS2, FBXO28, COX15, IREB2, NDUFS2, CERS2, TWF1, MRPS6, SCT, HNRNPA0, GATB, UBAP2L, LIMD2, H1-2,
WDR38, GPS2, KDM8, ZNF91, HAPLN2, WWTR1, CCDC137, FARS2, COX4I1, KIAA2013, TNNT2, HIPK1, BRMS1, SETDB1, MICOS10, DROSHA, NDUFAF3, TEPSIN, HSP90AB1, COX11, GMNN, FOXM1, PDE12, CNOT10, FAAP20,
COQ7, THAP5, AHCYL1, ERCC6L, PPM1G, PSME1, PPM1D, SSBP1, LIN54, SPAG5, CENPP, HAPSTR1, IRF2BP2, TWNK, QRICH1, HMGXB3, POLE4, DSCC1, PARS2, UBR5, RIC8A, PEF1, STN1, SCO2, NCOA4,
SELENOH, SSBP4, CHCHD3, TOMM70, TEDC1, RAPGEF1, PTCD1, GFM1, CFDP1, DRAP1, BMF, SNRPA, CAMLG, YPEL3, FAAP100, PF4, PPP2R2A, HNRNPA1L2, HNRNPR, RPS6KL1, C17orf58, HEMK2, RTRAF, DPY30, COX6C,
NDUFV1, MRPL58, CENPF, WDR88, CAD, MEMO1, MDM2, PDCD5, TSPAN31, CLUH, MRPS17, GET1, SOX10, MGAT1, RSAD1, RAD23B, PET100, BRD2, KMT2A, ARMC6, TMEM69, CDK6, PCGF2, BICDL2, CCNT1,
TCERG1, B3GNT6, C19orf25, SH3BP5L, SCG5, AKIRIN1, ZC3H3, CELF1, ENAH, PDCD6, GPR179, ACHE, RAB5C, CARS2, FBXL6, EMC8, NDUFB4, PDS5A, RAPGEF6, TDP2, RPUSD3, CEND1, VPS36, RHPN1, NDUFA10,
FBLIM1, TRIM28, TGFBRAP1, TBL1XR1, VMA21, SINHCAF, TRIM46, POM121, ACD, GNL1, STARD7, ZNF446, RNASEH2C, SMG8, MAP2K3, FANCF, COA7, PYM1, NDUFS7, DDRGK1, CMC1, YJEFN3, FRG1, MRPL2, SIRT3,
ARID2, LARS2, TRAF7, DDX17, CHTF18, EARS2, KIF2C, SLC25A1, DCAF15, NXT1, FOSL1, UBE2H, ATP6V0E2, ALDOC, VMAC, LCN10, UQCR11, PDPR, FIBCD1, GPI, ANKRD11, NASP, COX19, AKR7A3, ICMT,
LRRC45, VPS29, GTPBP10, DPH6, UQCC3, C1QBP, TCFL5, WDR73, PPP6R2, RNF181, BTAF1, NDUFB5, CTXN1, KIF15, NCKAP1, SLC3A2, TTLL4, TMEM235, HCN2, WDR26, WASHC2C, MRPL28, MRPL16, EEFSEC, ATRN,
WARS2, NAPRT, NFKBIE, CPOX, LRRC37B, HES2, DIDO1, PMVK, SHOC2, TXNRD1, ARMC5, RHOT1, TIPRL, PLAUR, LIAS, UCHL5, NDUFB2, MBTPS2, ELL3, BLTP2, APEX2, POLR1G, IGFALS, YWHAG, COQ2,
LLPH, ITGAV, POLG2, C3orf38, PRR12, STXBP3, HROB, TMX1, ATP5MGL, ELMO2, FANCM, ADRM1, FASN, KIFBP, ICE2, GATAD2A, HAAO, DICER1, SLC30A9, TUBB2B, AIFM1, ABHD17A, OTUD5, KIF18B, MRPL12,
ST3GAL1, MED19, ERAL1, PYURF, FAM120A, PRB2, RAB34, ASIC1, CARD10, FXYD1, CTBP2, RELA, SAMD11, NAA35, PPY, CXCL1, FOXRED1, BRAP, TEDC2, MUS81, GON4L, PC, KLF6, CDK5RAP3, FOXD4L5,
CIRSR, QRSL1, PRDM10, CCNF, NCDN, SNAP29, ISYNA1, MTIF3, COQ3, OR8A1, C1orf122, MAP1LC3B2, ZNF143, GLRX3, MTCH2, MRPS31, NCOR1, PRR7, VDAC3, ADAT3, NDUFV2, RTN3, RRP36, BCL9L, NDE1,
BRAT1, HSPA14, NME2, COA6, PAQR6, ATP23, GGNBP2, MRPS18B, FRG2B, ZFP36L1, SMIM7, UBA6, NSUN4, POU2F1, NUP58, NDUFB6, C1D, BRCA1, ASB6, PPP6R3, TLCD1, HSF1, PQBP1, TNFRSF8, ACAD9,
TUBB4B, EPC1, CIAO2A, UCN, ALG5, SGK1, PPA2, EZH2, PPIH, BIRC6, ZNF789, RCE1, RPS6KB1, ZNF622, VENTX, XRCC4, MRPL24, ZAR1, PSME3, PHF23, MCPH1, RRAGC, REV1, MRPS2, ATP5MG,
SRD5A3, CUL2, HOXC5, MRPS28, CHTF8, TADA2A, UNC119, MRPS18C, SCAF4, MRPS26, SLC13A2, MAPK1, RNASEH2A, DHX30, ZSWIM7, SLFNL1, USP19, SLX9, MRPL9, ACVR1B, CHRM4, RANBP3, E2F3, CPN2, BAP1,
NRAS, WDR89, MRM3, BRI3, SACK1E, CST6, ACTR5, PLEKHM2, HARS2, MYO1H, FANCI, FAAP24, RAB35, MSL1, BRPF1, DVL1, RNF123, CCDC28B, BICD2, ELOA, MTG1, UBE2A, H2AC7, SDHA, HSD17B10,
UBE3D, MRPL48, PAK2, NDUFS1, DLST, TOX4, SSNA1, METTL1, CCND3, SRRM2, XRCC2, EPOP, MRPL15, PSMG1, SCAF11, NDUFA6, JUNB, TMEM242, PBX2, ZNF283, ZC3HC1, CCP110, COMMD9, CHCHD5, EPC2,
PDCL, FANCL, NDUFC1, SDHAF2, RMI2, TRMT10C, YIF1A, ATP5PF, PRPF39, ABHD15, TSLIG3B, CD2BP2, MPV17L2, PTBP1, MRPS25, ITM2B, FANCD2, SYNCRIP, ATG9A, MRPL17, ATP5ME, OTUB1, SOWAHC, SIRT7, MRPL47,
CDS2, OXSM, USF2, ZC3H10, NDUFA2, TPGS1, MRPL19, SLC25A5, DYNC1LI2, ANXA8L1, GATA3, TMCO6, KATNB1, UBE2S, RAF1, CAND1, ITGB5, TMX2, NSUN5, DEF8, SPATA31A7, CARM1, ACAP3, MGRN1, TUBE1,
KCNJ4, CWF19L1, NDUFB11, POLE3, RHOA, GLRX5, ILK, LENG1, TM7SF2, SLX4, LIG1, PET117, MDM4, BCS1L, CDC25A, UBIAD1, ARTN, PDHB, MAEA, CRK, NDUFB8, LDB1, PIGS, TMSB10, PRUNE1,
CA5A, MTO1, RABIF, YBEY, IDH3A, DNAJB12, SREK1, RHOF, SLC25A28, SLC39A10, LTB4R2, CEP55, PSPC1, NODAL, NDUFA13, MORN1, USP1, ZNF273, PARP1, AARS2, SLC4A1AP, LMNA, STAMBP, VPS45, SMARCA4,
ESCO2, SMS, CFAP119, ZNF593, RASSF4, IMPDH2, NABP2, JUN, DYNLT1, EHMT1, CHRAC1, PROCA1, SCNM1, MRPL18, COX5B, YBX3, TECR, MRPL23, STX4, COMTD1, GNPNAT1, HEXIM1, CHD1, MTIF2, VPS16,
HIGD2A, INHBE, NPB, PITRM1, TAF1D, DCTN1, CORO6, NHEJ1, WDR62, NR2C2AP, HNRNPF, BRD9, HNRNPA1, NOA1, ABHD11, GOLGA8M, TUBB3, NDUFS3, PXN, MICOS13, NUDT16L1, PCNX3, ASPRV1, ZNF185, DDX1,
PTMS, SUZ12, NUTM2A, MAPK14, COX6B1, FANCA, SYT5, POLR3D, ITPK1, PHF12, PFDN4, HUS1, TSSK6, H2AC25, AGAP2, RNF40, TTC9C, TRMT6, TBX2, PRCC

Gene set: F5
